# PMC6964821-pbio.3000599.s013.xlsx-IR-only secretome-Unnamed 3 INSR

Organism: Homo sapiens
Source: Enrichr library Rummagene kinases
Set type: gene sets mined from supplementary tables of open-access papers
Resource: https://rummagene.com/

Genes (327):
A2M AAMDC ABCC1 ABCF1 ACAP1 ACAP2 ACBD3 ACOT9 ACSL4 ACTA2 ADSL AGAP3 AK2 AKR1C1 AKR1C2 AKR1C3 AKR1C4 ALDH1B1 ALDH1L2 AOC3 API5 ARHGEF12 ASCC3 ATF7IP ATP5PB
ATP6V1C2 AUH AURKAIP1 BAG3 BCL2L13 BLZF1 BMS1 BTD BTK C7 CAB39 CAMK2B CAND2 CANX CC2D1B CDA CDC34 CDK16 CDS2 CFHR1 CFHR2 CHD4 CLASP1 CLASP2 CLPX
CLUH CMTM6 COG1 COL4A1 COL4A2 COQ6 CPOX CPSF1 CPTP CSE1L CSNK1A1 CSTB CSTF2T CTTNBP2NL DARS1 DARS2 DBI DDAH1 DDX19A DENND4A DHFR DHFR2 DIDO1 DMGDH DNASE2
DOCK11 DOCK8 DPP4 DPYS DST ECD EGF EHBP1 EHHADH EIF4A2 EIF4EBP1 EIF4G2 ELAVL1 ELOC EPM2AIP1 ERCC6L ESYT2 ETFA FAH FBL FBP1 FBXL18 FHOD1 FTCD FTSJ3
GALNS GALNT2 GFM1 GLYR1 GMPPB GNL2 GOLGA1 GOLGB1 GOT1 GP5 GPLD1 GPX1 GRIP1 GSTT1 GTF2F2 GTF3C5 H2AC4 H2AC8 HK1 HMGN2 HNRNPR HP HPR HSD17B4 HSPA4L
HUWE1 IARS2 IDH3B IFI35 IL18 IMMT IMPA1 IPO9 IRF5 IRS2 ITGA3 ITGAV ITGAX ITPR1 KIAA0930 KIAA1671 KIF1B KLC1 KLF4 KPNA1 KRT73 KRT77 KRT86 LACTB LAD1
LAMA5 LAMP1 LAMP2 LARP7 LCK LNPEP LRBA LRP8 LRPPRC MACF1 MAP4K4 MAPK14 MATR3 MLLT1 MOB1B MORC3 MOS MRPL53 MRPS5 MRTO4 MSH2 MT1X MT2A MTHFD2 MTMR12
MTMR3 MTREX MUC13 MYO1B NAA25 NACA NCF2 NCOA5 NEDD1 NEK1 NELFCD NOMO1 NOMO2 NOMO3 NONO NOP14 NR3C1 NRDC NUFIP2 NUMB NUP85 NUP93 OPTN PAFAH2 PAIP1
PANK2 PC PCCA PCDH1 PEPD PFDN6 PGGT1B PHC2 PIGK PLEKHA7 PLSCR3 PPAT PPID PPIP5K2 PPP1CC PRKAG3 PRKAR1A PRMT1 PROCR PRODH2 PRPF38A PRPF8 PRPS2 PRSS1 PRSS2
PRSS3 PRSS3P2 PSMD8 PTGES3 PTPN13 PUM2 QPRT RAB10 RAB2A RAB38 RAB7A RABEP2 RAD23B RAD50 RALBP1 RASA3 RB1 RBBP4 RBM7 RBMS2 RBP4 RICTOR RNPS1 RPE RPEL1
RPL21 RPL23 RPS25 RPS4X RRM2B RSF1 RUVBL1 S100A7 S100A7A S100A7P3 SAMD4A SART1 SCAMP3 SDAD1 SERPINA1 SERPINF2 SETD3 SH3BP4 SLC33A1 SLK SMARCA4 SNRNP200 SNRPD3 SNX9 SORBS3
SPARC SPECC1L SPIN1 SRI SRP72 STIM2 SUCLA2 SULT1B1 SUMO1 SURF2 SYNPO TANC1 TBC1D4 TBC1D7 TCAF1 TGFB1 THOC5 THUMPD1 TMEM259 TOP1 TOR1AIP1 TRAPPC6B TRRAP TSPAN9 TUFM
TWF1 TXLNA TXLNG TYMS UBA6 UBR4 UFD1 UPF2 UQCRB URB1 USF2 UTRN VARS1 VILL VPS33B VPS39 VWA8 WDR37 XPO1 YEATS4 ZCCHC3 ZNF750 ZNG1A ZNG1B ZNG1C
ZNG1E ZNG1F

Study: PMC6964821
